Organism: Homo sapiens
Source: Harmonizome dataset Pathway Commons Protein-Protein Interactions
Set type: interacting protein
Association: protein-protein associations from low-throughput or high-throughput protein-protein interaction data
Measurement: association by data aggregation

Genes (86):
- SLC35F6 (solute carrier family 35 member F6)
- STX8 (syntaxin 8)
- MYO1B (myosin IB)
- CHMP1A (charged multivesicular body protein 1A)
- GNB1 (G protein subunit beta 1)
- ATP6V1G1 (ATPase H+ transporting V1 subunit G1)
- VPS4A (vacuolar protein sorting 4 homolog A)
- RALB (RAS like proto-oncogene B)
- SMAD5 (SMAD family member 5)
- VAMP8 (vesicle associated membrane protein 8)
- VTI1B (vesicle transport through interaction with t-SNAREs 1B)
- ATP6V1H (ATPase H+ transporting V1 subunit H)
- FLOT1 (flotillin 1)
- LAMTOR1 (late endosomal/lysosomal adaptor, MAPK and MTOR activator 1)
- TMEM192 (transmembrane protein 192)
- MYO3B (myosin IIIB)
- PPIA (peptidylprolyl isomerase A)
- GBA1 (glucosylceramidase beta 1)
- NCSTN (nicastrin)
- SERPINA3 (serpin family A member 3)
- MYOF (myoferlin)
- BANF1 (barrier to autointegration nuclear assembly factor 1)
- PLBD1 (phospholipase B domain containing 1)
- CHMP5 (charged multivesicular body protein 5)
- STOM (stomatin)
- CD9 (CD9 molecule)
- VPS4B (vacuolar protein sorting 4 homolog B)
- VAV2 (vav guanine nucleotide exchange factor 2)
- S100A11 (S100 calcium binding protein A11)
- CHMP2A (charged multivesicular body protein 2A)
- RAB11A (RAB11A, member RAS oncogene family)
- DNAJC13 (DnaJ heat shock protein family (Hsp40) member C13)
- RPS27A (ribosomal protein S27a)
- UBB (ubiquitin B)
- ATP6V1A (ATPase H+ transporting V1 subunit A)
- VTA1 (vesicle trafficking 1)
- USP54 (ubiquitin specific peptidase 54)
- CLINT1 (clathrin interactor 1)
- ATP6V1D (ATPase H+ transporting V1 subunit D)
- ATP6V1E1 (ATPase H+ transporting V1 subunit E1)
- SCARB2 (scavenger receptor class B member 2)
- USP8 (ubiquitin specific peptidase 8)
- VAMP7 (vesicle associated membrane protein 7)
- IGFBP7 (insulin like growth factor binding protein 7)
- CHMP4B (charged multivesicular body protein 4B)
- TMOD3 (tropomodulin 3)
- TNPO3 (transportin 3)
- MYO1D (myosin ID)
- LAMP1 (lysosome associated membrane protein 1)
- EGF (epidermal growth factor)
- AFP (alpha fetoprotein)
- ATP6V1B2 (ATPase H+ transporting V1 subunit B2)
- STAMBP (STAM binding protein)
- SOS1 (SOS Ras/Rac guanine nucleotide exchange factor 1)
- FOS (Fos proto-oncogene, AP-1 transcription factor subunit)
- IST1 (IST1 factor associated with ESCRT-III)
- UBD (ubiquitin like modifier D)
- APP (amyloid beta precursor protein)
- RAB22A (RAB22A, member RAS oncogene family)
- CHMP1B (charged multivesicular body protein 1B)
- DNAJC5 (DnaJ heat shock protein family (Hsp40) member C5)
- NRF1 (nuclear respiratory factor 1)
- TACSTD2 (tumor associated calcium signal transducer 2)
- CD63 (CD63 molecule)
- ATP6V1B1 (ATPase H+ transporting V1 subunit B1)
- GGH (gamma-glutamyl hydrolase)
- CLTA (clathrin light chain A)
- CHMP2B (charged multivesicular body protein 2B)
- RRAS (RAS related)
- SMAD1 (SMAD family member 1)
- CTSD (cathepsin D)
- MITD1 (microtubule interacting and trafficking domain containing 1)
- RAB35 (RAB35, member RAS oncogene family)
- ATP6V1C1 (ATPase H+ transporting V1 subunit C1)
- CHMP4A (charged multivesicular body protein 4A)
- TM9SF1 (transmembrane 9 superfamily member 1)
- TFRC (transferrin receptor)
- PIK3C2A (phosphatidylinositol-4-phosphate 3-kinase catalytic subunit type 2 alpha)
- LAMP2 (lysosome associated membrane protein 2)
- UBA52 (ubiquitin A-52 residue ribosomal protein fusion product 1)
- PKP4 (plakophilin 4)
- GRB2 (growth factor receptor bound protein 2)
- FTH1 (ferritin heavy chain 1)
- ATP6V0A1 (ATPase H+ transporting V0 subunit a1)
- EGFR (epidermal growth factor receptor)
- UBC (ubiquitin C)

Set: CHMP3
charged multivesicular body protein 3. This gene encodes a protein that sorts transmembrane proteins into lysosomes/vacuoles via the multivesicular body (MVB) pathway. This protein, along with other soluble coiled-coil containing proteins, forms part of the ESCRT-III protein complex that binds to the endosomal membrane and recruits additional cofactors for protein sorting into the MVB. This protein may also co-immunoprecipitate with a member of the IFG-binding protein superfamily. Alternative splicing results in multiple transcript variants. Read-through transcription also exists between this gene and the upstream ring finger protein 103 (RNF103) gene. [provided by RefSeq, Nov 2010] (NCBI Entrez Gene Database, 51652)
Link: http://www.ncbi.nlm.nih.gov/gene/51652
